Curated Gene Ontology annotations of one organism
Evidence codes: ISS sequence or structural similarity

mitochondrial inner membrane (cellular component, GO:0005743)
- MT-CYB (Cytochrome b): located in, ISS

Organism: Murina leucogaster
